# nucleus of the central acoustic tract

Organism: Mus musculus (genes given as human orthologs)
Source: Harmonizome dataset Allen Brain Atlas Adult Mouse Brain Tissue Gene Expression Profiles
Set type: tissue
Association: gene-tissue associations by differential expression of gene across tissues
Measurement: gene expression by in situ hybridization

High expression (997):
FGR BACE1 PTCD2 MPND ZMYM1 CEP290 LGALS8 HSPB2 PPP2R2B PUS7L MRPL16 SI TLX1 EIF1AD GARIN2 ORC5 CIMAP1A GJB5 ARB2A LMNTD2 PFDN1 RRP36 MUC5B NR1I3 NAA10
MIEN1 BFAR PFN3 SPR TMEM216 POMT1 RPS6KB1 KIF5B BCL6 CHAT DMAP1 LGALS1 LIFR TLR7 PDGFD ABCC10 SLC9A7 PSMG1 SYT3 PPL EEFSEC ACSL6 NCK1 ZFAND5 PLAU
SIGMAR1 REEP4 PELI3 GSC SKA2 KCNQ4 MTAP POPDC3 KRT26 CFAP53 NECTIN4 EML4 POC5 PHOSPHO1 CSNK2B GLRX MTA3 MSANTD1 DPAGT1 MAIP1 ACTB MRGPRX1 MPPE1 PROSER1 PPM1A
C3orf62 ATP6V1B1 MTRES1 CDKN2D GPC2 BRICD5 ZNF329 OSBPL6 CRYGB MMP9 SKP1 URB1 PACRG RNASEH2C MYH4 FSTL1 GALK2 HERC2 TRAPPC3 M6PR PRCP OR4C45 DMRT3 TMEM238 EPC2
COMMD9 BCL7B ELP5 CYB5B PFKFB2 BCL2 GSTM4 BEST2 ARMC6 LAP3 PRDX1 CD300C PLD2 SACK1E MRPL20 HNRNPH2 FBLN7 SDF2 C1orf35 N4BP2 UBE2C LAMTOR4 HDX SEC14L4 ACTC1
HABP4 TMEM86B EIF6 C6orf47 GPT KRT25 SCRN2 SAXO6 EPRS1 WDR59 FBN2 TRIP4 RFK TMEM207 TPP2 RND3 NDUFB4 PGLS HSCB COPA DTNB FCHSD2 HSPB8 EXO5 CST9L
NFKBIZ SARM1 CEACAM1 CCDC198 ESYT1 SLA2 TAF6L SIMC1 ASCL2 COQ6 SPICE1 AOC2 ECI2 TIMM50 NUP54 SVIP BCO1 KCTD10 NUTF2 NUAK1 GCKR SLC45A3 NOL12 EIF2B4 DCAF10
ZNF764 TMEM245 SMS TGFBRAP1 MRPL12 DCDC2 MRPL39 AP4E1 GLO1 RGS19 GPX4 TSC22D2 TMEM14C CSAD NGDN CAPN2 SLC9A8 CACYBP SLC19A2 RTN4 ARL16 DEPP1 TEFM CD55 SMIM8
KIF3B TREX2 METTL14 RTP1 TTI2 TRAPPC2L BLVRA RFTN2 G6PC2 SMG9 LSM4 PEX14 CAMKMT STAR PIGH SLC27A4 EP400 USP25 ESPL1 ENTPD7 SYNC FRAT2 EXOSC3 ZCWPW2 C1orf216
RARS1 WDTC1 MEI1 RNF8 SERPINA6 MED23 UBE2F C2CD3 TMEM102 KRT13 MS4A6A PICALM CALCB CCT8L2 LRIG2 TPD52L3 RNASEH2A INTS2 LSG1 UBE2V1 MYOF CDKN2AIP CCDC77 ABCA6 CISD2
PWWP3B NUP42 VPS53 SARNP SAP30L VTA1 EAF1 ACTR1A REX1BD LHX4 ANKRD49 PFN2 PRUNE2 ECSCR MAK16 OMA1 ANO10 CAPZB DRC3 MIS18BP1 MTERF2 PCDHGB5 NSMAF SALL2 ABHD16A
OLFML2B PSMD10 COQ7 BNIP3 ADIPOR1 FERMT3 COPS5 TMEM213 MEF2B CLMB CDX4 BCAT1 TSKS CDC42BPG FBXL4 BCKDK ADCY4 KHK APOA4 CPSF3 EIF3A ASB13 HTRA1 THNSL1 MNS1
NOM1 AGPAT5 HIP1 ENDOD1 MMS22L IL6ST INTS1 TCIM QDPR KARS1 MAPK6 FAM120B GTF2F2 CLEC4A SSRP1 SNIP1 MFSD8 ITGB1BP2 APOBEC3B PPIG ZC3HAV1 HSPB6 CGRRF1 ERI2 TRADD
LIN28A MAP3K9 F10 NHP2 TSGA10IP DIAPH3 FSAF1 EIF3B IGF2BP3 CFAP20 PCBP3 TRIM68 PAPPA GPHN FBXO2 SLC26A6 AP1M1 ITGA3 STX8 APOBEC2 CSRP2 IFNGR2 SAR1B RCSD1 DUSP22
DOK3 NT5DC2 RASGRP4 HOXD9 C2CD2 PARVA LRRC58 RUFY1 SOWAHD SELENOT CCR7 TMEM147 LCK LMTK1 AAMDC C19orf53 ACE2 DQX1 HARS1 ENKD1 ARHGEF18 BCKDHB ERBB3 STYXL1 SLC60A2
POLRMT PSTPIP1 ARIH2 WDR72 BLMH SECISBP2 TM4SF4 STAT3 PGLYRP2 SUN5 MRM1 BUD23 RARRES1 TRIM42 RPP14 TM6SF1 TMEM150B MAGEB1 TAPBP SLC68A1 NCAPH2 GEN1 RETREG1 STMN3 GHITM
GPR39 RRN3 ZC3HC1 MMACHC SPDYA MYPN PAFAH1B1 BSCL2 SCYL1 DNAJC21 UFSP1 MAP7 TCF15 IRGC ANGEL1 STRIP1 NUDT21 SURF2 GNAT1 TNMD CYP4F2 TMEM242 HCCS CRIPTO ANAPC13
MRPS12 TASP1 AMDHD2 NDUFV1 METRNL RHOBTB1 LITAF MIA2 GET3 DNAJC15 ARHGAP36 TMEM143 PTCD3 CYB5R1 MOGS DIS3 KAZALD1 PPP2R2A PYCR3 S100A3 ANKRD16 ELMOD3 POLR2B RNASE6 ULK1
MRPS22 MUCL3 HIF1AN SLC6A4 ECSIT CHPF2 SAMD4A UBE4B CBX3 MAPKAPK5 LRP12 COIL MYDGF RBAK CDK2AP1 SENP5 DHRS11 EDF1 UFD1 C18orf54 GPR34 PI4K2A DOK4 CPVL RTKN
NOP10 PLA2G2C ATOX1 MISP GSR CCL19 P2RY2 SUGT1 FSCN3 DNAJA4 NIT1 MED4 MRTO4 ITPR3 PTRH2 RASSF9 ELOVL3 MFSD6 FAM199X TNK1 FBXL18 SRSF10 SLC18A3 EHBP1 KLHL30
DHRS7 ZMAT5 FGF1 FGL2 ADAT2 AGFG2 RNF208 PLCD4 TRIM71 DNAJA1 YWHAQ ALDH1A2 VWA5A GRIN3B HAPSTR1 TMEM184B TRMT5 ALOX5AP UCKL1 C2orf76 TMEM140 ODAD3 SLC19A1 MRPS5 ARMH4
GOLT1A GBGT1 DUS1L EVI2A KCTD15 VPS16 GLUL GLUD1 MEFV C1orf159 AP5Z1 CORO1C MINDY2 CHGA UGP2 STIP1 FBF1 RET COX7A2 ISG15 STAMBPL1 MCM5 NEFL SAMD3 TBCB
SYAP1 GEMIN7 TGM1 OR7C2 THG1L SLC37A4 CACNG2 PRPF8 FBXO40 PNPLA7 SLC22A12 TBC1D2 OAZ2 USP33 THEM6 MANBAL CCR3 ATP1B3 COASY GUCA1B CTNNAL1 NEK4 CHAC2 RAB13 PHOX2B
ZFP42 DNAAF5 SLC10A4 SBNO2 TBL1X CCDC102A RIBC2 TRAPPC2 XK DFFA BBLN CEP295 HIBCH WWP1 CITED2 SF3B4 KLF12 CFL2 COQ3 SLAIN1 ARID1A SCN9A HMGXB4 FCAMR ATP5IF1
EIF2A HAUS3 CYTH1 TOMM34 CCDC70 S1PR2 PER3 GMFB KLK8 TTC33 PLAAT3 FLNC DPP8 NDOR1 ZC2HC1A FANCE TMEM106C SGPP1 ESRP2 CYREN PEX6 CALHM4 SLC39A11 PCBD1 ERBB2
PGS1 COL4A2 TBL3 PRPS2 HAPLN1 IL17RC P2RX6 AASDHPPT TSPO2 C19orf25 KCNE4 ALDH9A1 RFC1 ENPP2 MAGEA11 HTR3B LYSMD2 CARD19 FLJ22184 C5orf47 TOR1B SMCR8 ITFG1 ENTPD3 NOP14
POLM DNAI7 LIAS ARHGAP35 NCOA7 MRPL45 HSD3B2 STX18 NOL8 ZBBX PSENEN TOMM20 IKBKB GNG3 FBXO3 PLP1 TMEM101 OGFOD2 SLC4A2 HIRIP3 FIS1 MYOM2 MARCHF2 RXFP2 NHERF2
CASP14 UTP6 KCNJ14 OR11A1 MATN1 PAQR4 RABL2A PRCC LMOD2 CCSER2 TEPSIN PNPT1 STOML2 KDM3B ABCA5 PAQR9 RHOV ZPBP APPBP2 ZFYVE9 DPP9 PHKG1 CD302 DGKK RXRB
INTS6L CITED1 ZNF24 HTRA4 CSRNP1 SLC9A1 CTIF VDAC3 ZGRF1 NMB SHARPIN H2AZ1 ARHGAP24 MYO10 ATP6V0A1 NUP43 PMP22 PRELID3B MTHFD1L HES6 RWDD2B PIGZ FAM149B1 KCTD9 MCRS1
LDLRAP1 NOP53 ISL1 KCNJ10 ADCY7 SNRNP25 C1RL SLC35A3 WNT8B CFAP298 SLC22A24 C9orf72 ETV6 BRIX1 SLITRK5 GGH KLF8 WDR1 RPL4 ZNF511 CDC34 RABGEF1 CACNG5 GYS1 GIMAP6
ARMH3 ARHGAP9 EPS15L1 LOC100129361 NCAPD2 WNK1 LRRC49 HSPB1 PDE6D URGCP HSD17B13 NSUN2 DPPA4 ASPNAT AGPS UEVLD SERPINE1 YAE1 HFE CTSB RYK FAIM TRAF3IP3 NAP1L4 PNPLA3
FAM171A2 HBP1 LCP1 PEPD DOK7 ZBTB22 ZNF654 SAT1 SPRTN SEZ6L2 GLIS2 KLC2 GPAA1 ANAPC1 TULP1 PPP1R3F SLCO4A1 USP48 CCR5 CLIC5 S100B ASAH2 DPYS ZC2HC1C CMTM4
SLC7A5 CPM ABCA2 MDFIC CGNL1 CYCS FAF1 MCEE FNTA ATP1B1 DAD1 TSEN15 CSTPP1 MAP7D2 TNFRSF13B FBXW10 LRRC14 AOAH EMC7 COL9A1 F11 CST8 SHISA4 MRPL58 GSTZ1
WNT5B SART3 GPSM1 BPIFC SSBP2 ACTA1 HDDC2 GFI1B CWF19L2 TYW1 ERCC3 RPL35A MAPRE1 SMYD4 TREX1 CMTM3 FITM2 TIPIN PHAX IGFBP7 FCER1A SYNCRIP SLC7A14 AP5S1 HSPA14
MYL6B FLT3 RWDD1 KIF12 PGAP4 C11orf52 TUBB4A CAPN1 ZZZ3 RETSAT ANKIB1 UPK1A FGF18 NABP1 VAV1 MTPAP FLYWCH1 PDCD10 CDCA7 EHD1 PHLDA2 GPR84 CACNG4 CDKAL1 LCA5L
TMEM170A FLYWCH2 C5 BMAL2 PKMYT1 TCERG1L JMY CDC42EP1 TMEM202 TPRG1L MBD1 ASXL2 CCDC68 FKBP3 FKBP11 ADAM33 ITGB7 HGSNAT MRPL27 XRCC1 USP51 BTRC FBXO31 NPAS3 IL33R
DDX19B C5AR1 MAD2L2 WFS1 PLD1 RBM17 SPAG1 CYP27B1 HEMK2 SCAMP2 CYB5D1 MRPS10 NOP9 CD274 TSLIG3C SLC71A1 XPO4 KIF3A RAB7B PTTG1IP SLBP PEX5L CNTNAP1 SPA17 APOBR
MATCAP2 CFAP36 UAP1 WDR18 AQP9 SRP54 TEX35 POLH GINS4 LGI2 ABCB9 SH3BP1 B3GNT8 PI15 TRIM16 SPATA13 CROT ZSWIM8 NOP16 RBM8A EPPIN-WFDC6 TRPM2 STN1 CCDC182 SLC5A7
SPTLC1 TM2D1 MT-ND3 IMPA1 RNASEH2B PHYHIPL HPS3 APBB1 ARFGEF1 PGGHG DCP2 RXFP4 BTBD2 CNIH1 PMS2 COPS3 SCRT1 N4BP2L2 SLC25A34 SLC33A1 TSPAN32 MTHFD1 B4GALT6 ENTPD2 XKR6
GNE NUDT4 HR LRP3 MRPL46 CAMK2G TBC1D23 GPR137 FBXL15 JAK1 UPK3BL1 B3GNT4 RSL1D1 ATRX ANKH LRRC75B ALS2 C17orf67 DHX38 GDI2 SCAMP1 ST3GAL3

Low expression (593):
CIMIP6, ALPK3, TNFSF4, LURAP1, SLC35F1, KPRP, CCDC134, ADARB2, CASP2, BTG1, TPM3, C2orf81, TMEM52, FCGR2B, CES4A, SLC25A44, MC3R, PRLHR, PPRC1, HOXB1, CBY1, CDC42EP4, DAPP1, CXCL6, RBM15,
RGL3, USF3, CIMIP2B, SERPINB7, OSGEP, CNTNAP3, SSR4, IL20RA, PPIC, SESTD1, RREB1, TOLLIP, OTOG, TSSC4, NOS3, FANCD2OS, SNX4, GNAI2, MAPK4, BPIFB2, PROX1, BEX4, GPRC6A, FEM1B, DXO,
MYO5C, NR2C2, ZER1, ZNF384, OTOA, TREM1, IL17RA, C12orf57, ARL6IP5, SLC66A2, CYP7B1, MDM4, PSME3IP1, PHF2, TDP1, TNFAIP2, STK38, C6orf15, DUS4L, SRSF2, MBD4, CXorf66, SERPINA7, GALNT16, FXYD5,
CASZ1, TAF6, CPNE5, IFNE, CBLL1, ZW10, PKP4, TRIOBP, VHL, ITCH, MAGEB18, BBS1, TCFL5, ACKR2, GTF3A, BSX, KLRB1, LINGO2, ZNF865, DCDC1, OPN4, CFAP44, CLPX, PRF1, GSX1,
SAP30BP, CCND1, RGS8, SPEF1, PCDHGA6, SNAP29, ZBTB33, CCDC71L, CBX7, TNC, GADD45G, WFDC1, SLC25A38, COL25A1, TMEM151A, CEBPE, SRP68, TMEM64, FAM81B, ABHD14A, LRRC8D, CAMKK2, ADAM10, KHSRP, ZNF428,
MPPED2, C10orf71, FAM117B, PPP1R10, SDK2, LRIT1, CYP17A1, LTBR, GRB7, COL9A3, MTCH1, DBT, SRSF9, PPIE, RD3, CHP2, RAB20, NEDD8, CUEDC1, CHURC1, TFAP2D, IYD, PEA15, MOV10L1, HOXA7,
TET2, DSTN, IBA57, ENOPH1, MMP16, KCNG3, UBA2, PHF3, NEURL4, PLA2G4F, C11orf91, H2BW2, SLCO2A1, CIMIP4, ARFGAP2, CHAC1, TMED9, FER, MYO1B, FERRY3, PNISR, MYOD1, THEMIS, GLDC, HIPK1,
TMEM209, PTPRN2, NLRC4, PRR15, ZNF3, CLP1, RFX2, KCNA7, ESR2, NRARP, STARD7, NPAS2, GTF3C4, HDDC3, FBXL16, C1QTNF4, CSGALNACT1, ARPC3, TRPC3, XKR5, ARSJ, ANKS1B, PTK2B, RBBP4, NADK,
TAB2, CXADR, C16orf96, EMD, MTA1, AGMO, MZT1, RAI14, SENP2, RAMP2, COL8A1, ANKS3, FBXW4, AVL9, RXRG, GRIA1, GSTM1, CDON, SLC2A13, CWC22, TBC1D1, ADAMTS8, ZSCAN26, ANKRD28, RMDN1,
TRMT1, MPZL3, CNOT3, SIL1, PTPN4, RBFOX2, ST6GALNAC2, DNAI3, FAM91A1, CRMP1, FMNL3, RSPH3, NFKBIL1, XRN2, EFCC1, PHYH, ZFP28, CELSR1, WIZ, CRX, PEX2, TMA7, MON1B, DRAP1, KRABD3,
NPRL3, ANG, FOXP4, ALG10, RCVRN, CHERP, CCDC90B, TMEM107, BCL9, IL6, XPO5, SAMD12, MYO15A, ETV5, TNFAIP3, FADS2, PDGFC, CHML, ZMYM3, PPP1R15B, MIDN, SUCLG2, ADAMDEC1, CLMN, ZKSCAN5,
GRIK5, ID2, TOB1, SH3RF1, KAT8, MED13, FYB1, ERCC1, STUM, MTBP, SCRN1, ZNF14, SLC16A2, CACNB3, CD36, NT5C2, KLF6, TOE1, OSBPL11, TRPC7, PCDHGA7, SLC25A23, OCLN, ZNF790, P2RY13,
ZMYND8, GAS2L1, APOL6, TAF1, PEX26, NDUFA7, SEC61B, LCN10, SERGEF, DMAC1, C7, VSTM4, EIF5A, GARIN5B, INS, ZNF665, PITX3, SLC39A6, HIPK2, NACC1, FOS, SLC6A19, SFXN3, PRR14, TMEM212,
FUCA1, FXYD1, ZHX3, CDCA4, C1orf146, CYC1, HNF4G, FLRT1, ERG, ZFP36L1, RFLNB, MRPL11, CCDC138, ZFP36, CTSG, NFE2L1, RNF215, NSL1, VLDLR, TMEM237, TNFSF15, TXN2, ADGRL3, NMU, PHC1,
DPY19L3, TMEM253, KCTD14, CAMSAP2, SHISA9, SULF2, CDH11, NGRN, KIT, RPL30, AVPR1A, LCN6, LIN7C, CEBPD, GDF1, SLIT3, LOC101929327, DRC1, AUTS2, FABP4, ZNF25, IL21R, LAMB1, SPINT1, IGSF1,
SNAI1, MANSC1, BIRC6, OR4N5, SOX4, NEURL2, AK4, SH3BGRL3, STX5, ENC1, C2CD4A, OPN3, DCTN4, TMEM201, NLRP6, ADAM30, AMN1, SLC44A5, PPP1R16A, TENT2, HRH3, DNAH12, CEP95, CCDC97, KLK7,
FAM229B, SLC9A2, ITGAM, IGSF21, POU5F1, EVX1, SUPT5H, MEA1, TFAP2C, SLC1A6, IL17F, PIM1, PPP1R11, TMEM179B, ILK, LDHA, RPP25, MFSD11, ABCB4, ACOX1, METTL2A, NHERF1, MAST3, MIER2, SLC13A4,
LUC7L2, SGSM2, CWH43, ST6GALNAC3, CLK4, FKRP, MEAF6, JPH4, MALL, MTFP1, RHBDL1, CDC16, UBE2Z, EBF2, OR10A2, GPX1, NAGLU, CDK5RAP3, ACTN1, LCA5, NAGS, SEMA3G, KCNA4, ATF5, LOXL3,
ACVR2A, CCBE1, PTH, GPR179, MED17, FAM124A, BTNL2, CPSF6, AGR3, HNRNPC, BPTF, SEMA6C, TBPL2, C4orf36, CSNK2A2, RNF10, DDX31, MRGBP, CAMK2A, HSPA12B, TGFB1, TBXT, SLC7A1, CCNK, GIPR,
ANKRD52, UQCC4, RAB12, SLC35D4, PLEKHM1, CDK5RAP1, ADAMTS9, TRUB1, RUSF1, TMUB2, LMBRD2, KCTD12, NFATC2IP, TCP11X2, SYNPO, NBEA, MALT1, GLCE, TMEM200A, CACNA1D, RMDN3, LRRC15, MOCOS, SRSF3, ITPRIPL2,
GDPD2, ZSCAN5B, HELZ, SOX12, PRKCA, CCER1, PCCA, CARD6, PDYN, MORN1, TGS1, DAO, MIXL1, ZBTB17, TIMM44, GATA3, FBXO17, NYAP2, ADH5, PRRC1, MRPS18C, GORASP1, BUB3, TLN1, TSPOAP1,
ELF1, PRG2, SAYSD1, ZNF286A, NUMBL, PPP1R2, EFCAB11, NUS1, ALOX12, MSX1, PPP2R2C, SAP130, BBX, IGSF8, PLCG1, TRIML1, GPR142, NHLH2, B3GALT2, UBALD2, OSR2, CDK13, MMP24, ZNF180, HDGFL3,
CGREF1, SLC1A5, SPEN, KCNQ5, FXR1, RNPEP, VIT, ASAH1, YEATS4, PLK2, LIMD1, ACAD8, LEMD3, PGRMC2, RGSL1, CFLAR, PPP4R2, PCDHGA8, CHCHD3, PCDHGB2, FAM76A, PPIL6, DENND1A, AATF, HECTD4,
SYN2, RGL1, DLG3, QSOX2, BCAR3, MRPL1, TOR3A, ALOXE3, PIH1D1, TBX3, OR56A4, TAF2, PARP12, CDIPT, CFAP141, PSME2, TCEANC, PTEN
